# ZNF398 (zinc finger protein 398)

Organism: Homo sapiens
Source: ChEA3 tissue library, endocrine glands
Content: genes co-expressed with the factor in samples of this tissue

Co-expressed genes (300):
BAZ1B, ARRDC3, MKLN1, RALGAPA1P1, RBL1, MAGEA12, GNG12, SOCS4, FAM111B, CHD8, CRYZP1, YWHAG, RCOR1, ARHGAP5, SRPK2, MTPN, MCM7, KRT18P54, RP11-272L13.4, HACD2, NCR3LG1, RP11-330M2.4, SLC39A14, GPNMB, MAGEC2,
MYH13, ZNF184, PCSK1, AHR, MAGEA1, PTGS2, MDFIC, ZNF146, TFRC, RPS6KA3, PVR, RRAGD, SHOX2, SGPP1, ZNF887P, DYRK3, RP4-814D15.1, AMD1, SUCLA2P2, VMA21, SPIRE1, PTAR1, KLHDC10, CD70, DTL,
RP11-959I15.1, NAMPTP1, AKAP9, PTGER2, ULBP3, RP3-407E4.4, CSAG1, YES1, EIF4H, ZNF367, ZBTB10, FERMT2, CEND1, RP11-1070B7.2, NUP153, ZNF441, HOXA11, INSYN2A, ZNF625-ZNF20, ZBTB11, GNAT3, CPD, REV3L, ATAD2, NCAPG2,
CYCS, LBP, NAMPT, DDX20, SLK, PAGE2, KLHL11, ZNF627, NUP205, TIPARP, TPST1, SLC9A6, RP11-30H9.1, MAGEA2B, H4C14, ZNF680P1, RP11-272L13.2, HNRNPA1P29, AC073091.2, TET1P1, CXCL2, TMPPE, EGFL6, PSEN1, IFRD1,
CDC25A, XRCC3, LAMP2, GPR3, USP1, ZNF700, MFAP3, SOS2, RP11-173G21.1, MAGEA9B, SERPINB2, PTBP3, CTB-152G17.5, POLA1, KCNG3, VCX3B, HASPIN, OTOGL, RAB8B, NUFIP2, AP1S2, HDGFL1, HAPLN1, SLC25A1P5, VCX3A,
RP1-106C24.1, GPD2, CTDSPL2, RAD17P2, RP11-225N10.3, SYNJ1, LIN54, AC004980.10, AGFG1, PPP1R3C, SLC6A8, ANKRD17, SLC19A2, CXADR, RBM24, PNP, PAICSP1, PWWP2A, LMTK2, FRYL, DUTP2, MCM10, CFHR3, PDE12, SMURF1,
RP11-406H23.5, CDK2, EZH2, SEPTIN7P6, C4orf46, RRN3, ONECUT2, DSCR4, MRPS18BP2, PCDH10, NUP58, MBNL1, ADCY8, MUSK, NF1P4, KRT12, DPY19L2P3, NDUFB8P1, ISL2, URB2, AC018463.4, CDC42, DSCR8, RBBP8, RP11-259G18.2,
HIF1A, TNFAIP6, E2F1, PPP1R12A, PANK3, ZNF282, ZNRF2P1, EREG, BRAF, RP11-80H5.5, ARF1P3, RNGTT, AFG2B, RP11-680G24.4, TNPO1, CDK14, AK4, STRIP2, ZNF433, EIF4A2P2, TWSG1, MTND4P32, CTD-2561J22.2, GCNT1P2, KLHL25,
ZNF324, RHEB, CELF1, RP11-114M5.1, SMCHD1, KCTD9, CTBP2P8, KRT75, ARL13B, OR2L1P, FHIP2A, RP11-39C10.1, XRCC2, ZNF473, H2AC15, H2AC16, RLIM, GAPVD1, HBP1, RHOQP1, TRIM9, ZNF695, RP11-950K24.2, FBXO33, CSTF2T,
TIFA, PHB1P12, RP11-235P11.1, ACSL4, RBM15, RP11-160A9.3, ANKIB1, SAR1A, ZNF136, RP11-390P2.2, CTD-2006C1.10, IQGAP1, TSPAN8, MKRN2, EPHA5, C1GALT1, ZNF730, KPNA4, CHD1, E2F3, SET, VDAC1P12, MAGEA3, HRK, H4C4,
KRTAP19-1, RAB9BP1, MMP16, RAD23B, FAP, RPRD1B, ZKSCAN8, LTN1, KLF10, EFL1P2, ARRDC4, PPP3CC, MAGEA2, CDC6, ZNF823, ZNF443, ZBTB34, RP11-74D7.1, OCLM, PI4K2A, NOTCH2, DONSON, CCNE2, AP3M2, THAP12P3,
HES4, ZNF800, PCDH20, ODC1, ZNF649, TOR1B, IL19, KCTD7, PGAM1P7, RBM27, H2BC17, AC004980.7, OBP2A, FRAT2, ADM, RP11-1070B7.3, SYT1, TAS2R18P, HEPACAM2, ERCC6L, BAG4, PCDH7, ZNF484, ZNF35, USP37
